Organism: Homo sapiens
Source: Probes & Drugs

Targets (7):
- DRD2 (dopamine receptor D2): cellular pActivity 6.09
- HTR1A (5-hydroxytryptamine receptor 1A): cellular pActivity 6.17
- HTR2A (5-hydroxytryptamine receptor 2A): cellular pActivity 6.38
- HTR6 (5-hydroxytryptamine receptor 6): cellular pActivity 6.74
- HTR7 (5-hydroxytryptamine receptor 7): cellular pActivity 5.1
- MAOA (monoamine oxidase A): cellular pActivity 5.98
- MAOB (monoamine oxidase B): covalent; biochemical pActivity 6.81; cellular pActivity 6.81

Compound: PD169035
